microRNA set: GO0001190 rna polymerase ii transcription factor binding transcription factor activity involved in positive regulation of transcription
Species: Mus musculus
Database: miEAA, miRWalk GO mature

microRNAs (19):
- mmu-miR-103-3p
- mmu-miR-134-5p
- mmu-miR-136-5p
- mmu-miR-142a-3p
- mmu-miR-145a-5p
- mmu-miR-146a-5p
- mmu-miR-155-5p
- mmu-miR-15a-5p
- mmu-miR-17-5p
- mmu-miR-181a-5p
- mmu-miR-19b-3p
- mmu-miR-1a-3p
- mmu-miR-324-3p
- mmu-miR-340-5p
- mmu-miR-34a-5p
- mmu-miR-425-5p
- mmu-miR-494-3p
- mmu-miR-7b-5p
- mmu-miR-9-5p
